Organism: Homo sapiens
Source: Enrichr library BioPlex 2017
Set type: proteins that physically interact with the named protein or belong to its complex
Resource: http://bioplex.hms.harvard.edu/

Genes (13):
PCSK1N, TNFSF9, MMP3, GAL, TIMP1, LTBP1, NPTX1, B4GALT1, APOE, EMILIN3, NUCB1, MAN1A1, TRAF7

Gene set: MMP10
